# ABNORMALITY OF THE NERVOUS SYSTEM

Organism: Homo sapiens
Source: Enrichr library ClinVar 2025
Set type: genes associated with a disease
Resource: https://www.ncbi.nlm.nih.gov/clinvar/

Genes (55):
ACD ALDH7A1 ANKRD11 AP4B1 ASPM ATRX BBS12 CACNA1A CAMK2B CASK CDKL5 CEP290 CLN6 CPT2 CREBBP DNMT3A EIF2B2 ETHE1 EXOSC3 FGFR3 FOXG1 FUCA1 GALC GAMT GJC2
GNAO1 HECW2 KCNV2 MCPH1 MECP2 NALCN OPHN1 PLA2G6 PNKP POLGARF POMGNT1 POMT1 PTEN PURA RMND1 RNASEH2B RNASEH2C SERPINI1 SETBP1 SRD5A3 TBC1D24 TBCK TMEM67 TRAPPC9 TRMT10A
TUBB4A VPS13A VPS13B WWOX ZEB2
